Relations of Homo sapiens UBALD1 in curated interaction databases, through Pathway Commons

UBALD1 interacts with MED8 (IntAct/HPRD) [PMID 16169070]; MLYCD (IntAct/BioGRID) [PMID 32296183]; RPL9 (IntAct/HPRD) [PMID 16169070]; RPL9P7 (IntAct/HPRD) [PMID 16169070]; RPL9P8 (IntAct/HPRD) [PMID 16169070].